GO term: brush border assembly
Species: Rattus norvegicus
Database: Gene Ontology annotations
Description: The aggregation, arrangement and bonding together of adjacent microvilli through the formation of Ca(2+)-dependent adhesion links between them, forming a brush border.
Identifier: GO:1904970
Synonyms: brush border formation
Parent terms: is a cellular component assembly
Child terms with annotated genes: intermicrovillar adhesion (2)
Aspect: biological process
Evidence codes: IBA biological aspect of ancestor; IEA electronic annotation; IMP mutant phenotype; ISO sequence orthology

Genes annotated directly (4):
- Tmigd1 (transmembrane and immunoglobulin domain containing 1): acts upstream of or within, ISO
- Myo7b (myosin VIIb): involved in, ISO
- Anks4b (ankyrin repeat and sterile alpha motif domain containing 4B): involved in, IEA; IBA; ISO
- Ctns (cystinosin, lysosomal cystine transporter): involved in, IMP PMID:35695380

Genes annotated directly: involved in, IEA; ISO (4):
- Cdhr2 (cadherin-related family member 2)
- Cdhr5 (cadherin-related family member 5)
- Ush1c (USH1 protein network component harmonin)
- Calml4 (calmodulin-like 4)
